cellular response to testosterone stimulus
Bos taurus, Gene Ontology annotations

Any process that results in a change in state or activity of a cell (in terms of movement, secretion, enzyme production, gene expression, etc.) as a result of a testosterone stimulus.

Identifier: GO:0071394
Parent terms: is a response to testosterone; is a cellular response to lipid; is a cellular response to ketone
Aspect: biological process
Evidence codes: IEA electronic annotation

Genes annotated directly (2):
- SPP1 (secreted phosphoprotein 1): involved in, IEA
- AR (androgen receptor): involved in, IEA
